Organism: Homo sapiens
Source: ChEA3 tissue library, upper GI
Content: genes co-expressed with the factor in samples of this tissue

Co-expressed genes (300):
AC108059.1, RP11-667F9.1, NPFFR2, RPL26P30, RP11-560I19.2, IGHV3-73, CTD-2014B16.2, RP4-604A21.1, SLC12A1, GALNT8, AC093107.7, ONECUT1, PPP1R36, YWHAEP7, MCF2, NRAP, SSX2, ADORA2A, FER1L5, C10orf53, RP11-248J23.5, ACTMAP, PACRG, NUDT7, TFAP2B,
AP000568.2, RFPL3S, RP11-234N17.1, DENND2D, PIGBOS1, RP11-44F14.1, SLC30A9, CTD-2090I13.3, CCDC163, RP11-615I16.1, TLNRD1, TEDC2, MYPN, TEKT3, ZFX, DCAF8L2, PLEKHA8, C2orf69, BTBD10P2, QPCTL, ALG14, CUL2, CCER2, FMN2, KIAA0825,
IMPG2, TRIM71, KASH5, CNOT10, FTH1P8, TPST1, RP11-159J3.1, GRIK3, HPCA, POMT1, GRIA1, HMSD, C19orf47, PLPP6, SOX6, TNNT2, LORICRIN, RP11-872D17.8, FUOM, MTCO1P2, LNPK, SLC5A1, NPTX1, MRM2, SLC35G1,
OSR2, MYPOP, STOML2, AC090154.1, CTB-50L17.10, TRUB1, SLC35D2, GPR135, IKBKG, SAMD13, APLNR, RP1-130L23.1, PPP1R2B, MBIP, BABAM2, HMGB3, TXNDC2, RAB5A, KCNE3, PLEKHG1, ID4, RP11-599B13.6, CTD-2192J16.20, SPRED2, RP11-7F17.1,
SSX2B, ZNF706, CCDC9B, RP11-407P2.1, EVI5L, MANBAL, NPRL2, SLC30A3, GLT8D1, LAMTOR2, DNPH1, RPL21P119, RALGPS1, PRKACB, NBR2, TIPE3, MRPL28, FEM1C, RBKS, PCCA, MARS2, GTPBP1, SNRPD3, SLC2A4RG, NUDT8,
CUTA, TCHP, RP11-43F13.1, GLRA3, INSIG2, AC073055.2, DUSP18, CSDC2, THAP1, C11orf71, MACROD2, PDLIM5, BMP2K, FBF1, MTND6P4, PDP2, PCMT1, NTRK2, PTMAP2, CFL2, PSD2, MTCYBP18, ETFRF1, PLCL1, SAMD1,
RHNO1, TEX2, PATZ1, FITM2, AC019109.1, ANKRD44, RAB6B, PLCXD3, HAND2, PIK3C2A, CBLN2, PINLYP, NR4A2, AC022210.2, TBX19, RPRD1A, NMI, RP11-1021N1.1, KCNK2, UBE2D1, TRAFD1, EML1, IYD, GPR15LG, ADAMTS13,
PIGH, PLCZ1, HNRNPA1P40, NOL3, SLC7A9, RP1-181J22.1, GRIP1, TNRC18P3, EIF3K, POT1, TRAPPC8, ZNF320, ROGDI, CLEC17A, FNDC1, ZNF704, FBXO44, KHK, CTD-2192J16.15, MORF4L2, IRX3, GGACT, ANKFN1, CTSLP2, GS1-393G12.13,
RP11-461G12.2, BICRA, HMG20A, ALK, MYT1, FOXL2NB, RP11-351O1.3, OR7A17, RPL21P47, ASPHD1, AKR1B1P7, DENND6A, RPL21P75, TPMT, PLEKHG4B, PLCXD2, KRT26, PUS3, RP11-10G12.1, CDIP1, NCKIPSD, CPEB3, GPAA1, UPF3B, RP11-465N4.2,
SCN1A, TPSG1, SCNN1G, RP11-530A18.1, FIBP, ZBTB18, UQCR11, SHARPIN, SP4, FASTK, MATCAP1, THBS3, AC008686.1, RYR2, MZT2B, CDH9, CYP21A2, NONOP2, NSUN4, LL0XNC01-116E7.1, ATXN1L, LRFN4, IFIT5, KAAG1, CEP68,
RPS16P8, AP000350.6, TLX3, PCDHA14, SPECC1L-ADORA2A, MRPS31P5, NDUFB4P11, SCN8A, RPL34P1, ARMH1, XXBAC-B444P24.10, SLC1A1, HOXB13, CSNK1A1L, TRIM26BP, LRG1, CYP2B7P, BEX4, NPNT, PRMT2, PTPRT, MAP3K13, ANKIB1, MYEF2, GABRA3,
PDCD5, DAP3P1, SLC66A3, IFT52, POLR1E, RP11-1212A22.7, AC098614.2, LONP2, MTA1, GRPEL2, NDUFB5P1, RP11-289K10.1, POU2F2, SMIM10L1, TMEM208, VEGFB, GPD1, SKP1, PHLDB3, TFAM, AGTPBP1, GNA13, SESN3, LRMDA, PCLAF

Transcription factor: ZNF551 (zinc finger protein 551)
